RNA polymerase II CTD heptapeptide repeat S5 kinase activity
Sus scrofa, Gene Ontology annotations

Catalysis of the reaction: ATP + RNA polymerase II large subunit CTD heptapeptide repeat (consensus YSPTSPS) = ADP + H+ + RNA polymerase II large subunit phosphoserine (position 5).

Identifier: GO:0140836
Synonyms: RNA polymerase II C-terminal domain S5 kinase activity
Parent terms: is a RNA polymerase II CTD heptapeptide repeat kinase activity
Aspect: molecular function
Evidence codes: IEA electronic annotation

Genes annotated directly (1):
- CDK7 (cyclin dependent kinase 7): enables, IEA
